Organism: Sus scrofa
Source: Gene Ontology annotations
Aspect: molecular function
Evidence codes: IBA biological aspect of ancestor; IEA electronic annotation

Genes annotated directly (3):
- PYGB: enables, IEA; IBA
- PYGM: enables, IEA
- PYGL: enables, IEA; IBA

GO term: glycogen phosphorylase activity
Catalysis of the reaction: glycogen + phosphate = maltodextrin + alpha-D-glucose 1-phosphate.
Identifier: GO:0008184
Parent terms: is a 1,4-alpha-oligoglucan phosphorylase activity
